Organism: Homo sapiens
Source: Harmonizome dataset GDSC Cell Line Gene Expression Profiles
Set type: cell line
Association: gene-cell line associations by differential expression of gene across cell lines
Measurement: gene expression by microarray

High expression (245):
SERPINA6, PRLR, PGR, RABEP1, KCNK2, SPA17, MBTPS1, REEP5, TP53I3, ESR1, GNMT, UNG, ARFGEF1, SIAH2, PCYT1A, ZW10, PIP, KCTD3, SGK3, MON2, TMED7, ABCA12, TRAPPC2L, ZNF41, GRPR,
MCCC1, EXOSC7, RLN2, SCYL2, TMEM50B, DTX2P1-UPK3BP1-PMS2P11, BRWD1, GLE1, CALCR, RBBP7, MYNN, MLH1, NDUFB5, STT3A, ALDH6A1, SHLD2, ELF5, IARS2, TRPS1, ARL3, SCUBE2, ARL1, ZNF552, WWC3, MRPS14,
SNX13, PRKAG1, MATN3, CXCL12, TRIP11, TBCCD1, GREB1, KIAA0586, ERI2, MRPL22, WDR26, CRNKL1, CDV3, SEC62, MED7, OTOR, DERA, PAK2, DNALI1, TMEM135, DLAT, FAM149B1, OLFML3, SNX19, CAPN7,
NCAM2, KIFBP, XPOT, LRIG1, PXMP4, SUOX, LSM3, GOLGA4, EXD2, MOCS2, EIF4B, ACADSB, OXSM, MAP6D1, COPS5, TMX2, PTGER3, DHX29, NUDT13, ARFGEF2, EXOC2, CRISP3, RHOT1, PDZK1, CARD14,
POLR2G, PBLD, GHITM, GGPS1, ANXA9, MARCHF8, ZNF33B, FOXA1, SHOX, HEY2, ECT2, GTF2A1, GSTM3, PHYH, PGGT1B, VPS8, ECI2, SPINK4, GOLM1, TNKS2, DPAGT1, MGP, ZNF239, SYCP2, DCTN4,
MPHOSPH6, DDX50, SH3GLB2, ACAD8, MPP3, GHR, IL17RC, PCDHA2, ATP6V1C1, GSE1, PDCD6IP, HFE, COA3, NXPH3, TESMIN, WIPI1, SLC50A1, ETFDH, COMMD9, DARS2, MFN1, AMFR, IRX5, SPP2, HSBP1,
NHERF1, MTARC2, TMEM126B, BFSP2, PIK3CA, H2BC10, PPP4R4, SEL1L, TGFB3, BDH1, LIN28A, MOCS3, HARS2, DNAAF1, GSTZ1, MRPS11, NSUN3, NEU1, MED13L, CHRNA5, AFF3, LARP4B, MRFAP1L1, PCDHB8, ENSA,
GPD1L, FKBP5, PAAF1, RNF14, RNF13, IFT56, PARD6B, SIDT1, PCDHGB5, SLC9A2, PAFAH2, SDHC, GALK2, TOM1L1, PJA2, GNG11, SHANK2, ZFPL1, TMEM106C, ZFYVE21, SENP2, PMVK, ASH1L, CERS2, CFHR4,
RNF10, SH3BGR, XYLT2, UTRN, VAV3, ZNF550, TSFM, MARCHF5, SLC35B1, TFF3, TNP1, DHTKD1, PRORP, TBL1XR1, HNRNPF, P2RX4, TAF6L, NAAA, EIF2S3, ATP6V1G1, SPDEF, ALKBH1, TBC1D12, TIMM10, TM7SF2,
MTCH2, PPM1H, KAZALD1, NNT, POU3F4, TOB1, DCAF6, ACOX1, ZC3H14, ZFPM2, HSD17B8, SENP5, LOC400655, ARMC1, PIP4K2C, KCNH1, NDUFS4, NDUFS2, RNF170, CALCOCO2

Low expression (263):
RPS6KA3, PHC2, AGTR1, AMPD2, STARD3, ACSL4, DRD2, OR7E156P, FASTKD1, SND1-IT1, ABCC4, POLG, TPI1, SPEN, NUBP2, PDE12, LPIN2, PWWP2A, SNRNP70, NPR2, CDK5R1, PHB2, ETS2, ST3GAL5, MEOX2,
STK25, FZR1, EFHD2, INPP1, MAP1S, CST1, SCLY, DISC1, TNPO3, IKBKG, MRPL4, TAF6, RCN3, SNHG3, AGPS, AIM2, SMAD6, GLS, VPS53, TNFRSF4, PEX5, RIMS3, CEP72, SRF, EDAR,
ZNF668, PLGLA, BIN1, TPM4, MICAL3, MCTP1, POU2F1, USP34, FUT6, SH3BGRL3, TFR2, CLASP1, INPP5B, SDHAF3, EPHB2, CTSS, RPLP2, GDF11, BCL2L11, UBR4, ARRB2, ROCK1, DCP1A, HNF1A, GPX1,
MAFG, RAB11FIP2, MBD3, WDR43, GAPDH, CD320, IL15, TBXA2R, NHEJ1, TSKS, SGCD, AKAP13, PTGDR2, GAS2, CHPF2, NSUN6, RBPJ, FBXO24, WIPF1, YBX1, ACTN2, BCORL1, ADCY3, HS3ST3A1, ZBTB18,
FBXO11, ZNF219, GPC3, SIN3B, PIM1, CORO2B, RNF17, RANGRF, TLL2, SNAI2, TREX1, HOXA1, ZEB1, GNAL, PAX2, FSCN1, P3H1, NAB1, GTPBP1, CLCF1, GAP43, ADRA1D, STARD7, WBP11, TICAM1,
RAB11B, MCM5, KSR1, CSNK1E, IFNAR2, JUNB, QPCTL, GDPD5, PGGHG, ADAMTSL3, AUP1, SERPINB3, HIC2, SGK2, PIP5K1C, ROBO2, BAAT, RPL37A, SGK1, BRD4, RRP1, AMPD3, SLC16A1, CXCL5, ZNF282,
MAP2K2, POMGNT1, ADCY7, DGCR2, MYBBP1A, SCG2, MARK4, CTPS1, SVEP1, CDK6, HDAC2, NT5E, ECM1, CLEC4A, BTG3, CCK, NR1H2, IRF3, FXN, TRIM29, FOXE3, CAV2, KBTBD11, ARL4C, CEACAM7,
EIF5B, CAB39, HAPLN1, KCNH6, KCNQ2, ACSBG2, SFXN1, CAMTA2, PRO2964, MARCHF2, FCGR2A, EGR1, RELB, HMGA1, TECTA, ING4, ABCG2, BTBD2, LRRC19, SREK1IP1, FMNL2, H2BC11, CPSF4, RPS11, KCTD12,
MEFV, CPS1, SERPINA5, NPY2R, RPL36, TESPA1, ENPP2, NCOR2, PLEKHM2, SMC5, F2RL2, ATP13A1, RNF126, GEMIN4, AKAP8L, ARID1A, LOX, CELP, ACSL6, CIAO2B, KPNA6, DKFZP564C152, MNT, GAS1, PLXNA2,
GP6, SLC28A3, DAPK2, DKK3, KHDRBS3, SLC26A6, SF3A2, CSNK1G2, LPCAT4, NUCLEOLIN, SRRM1, ZNF432, IL33R, TSSC4, DDX18, PEX14, ZNHIT1, GABRA2, OLA1, TBX1, CDH10, CPA2, NAV2, DDX47, PYY,
TTTY1, NFATC4, CEP68, COL6A2, PPP6R1, AURKC, HOXA9, UBL4A, PRKD1, PTBP2, MIER2, PIH1D1, BDNF

Gene set: T47D
